Gene list: leukotriene metabolic process
Species: Homo sapiens
Database: Harmonizome dataset GO Biological Process Annotations 2025
Description: The chemical reactions and pathways involving leukotriene, a pharmacologically active substance derived from a polyunsaturated fatty acid, such as arachidonic acid. (Gene Ontology, GO_0006691)
Link: http://amigo.geneontology.org/amigo/term/GO:0006691
Set type: biological process
Association: gene-biological process associations from curated gene annotations
Measurement: association by literature curation

Genes (21):
CYP4F3, MAPKAPK2, MGST3, PTGR1, PLA2G1B, CYP4A11, ALOX5, ABCC10, CPA1, DPEP2, PLA2G4A, LTC4S, CYP4F2, GGT1, PLA2G5, MGST2, ALOX5AP, LTA4H, ALOX12, AIFM2, ABCC1
